microRNA set: TBCB
Species: Homo sapiens
Database: miEAA, miRTarBase mature

microRNAs (3):
- hsa-miR-30a-5p
- hsa-miR-615-3p
- hsa-miR-324-5p
